Organism: Caenorhabditis elegans
Source: WormEnrichr library GO Molecular Function GeneRIF
Set type: genes linked to the term through PubMed papers that mention both

Genes (15):
ceh-37 cep-1 crn-4 dop-3 nfi-1 peb-1 plk-1 pqn-41 prmt-5 psr-1 skn-1 sop-2 sor-3 sys-1 tni-3

Gene list: DNA secondary structure binding (GO:0000217)
